AIPL1
Homo sapiens, miEAA, miRTarBase mature

microRNAs (10):
hsa-miR-1281 hsa-miR-1915-3p hsa-miR-2681-5p hsa-miR-3615 hsa-miR-4485-5p hsa-miR-4705 hsa-miR-4726-3p hsa-miR-6764-5p hsa-miR-6778-3p hsa-miR-7153-3p
